# regulation of cell cycle process

Organism: Danio rerio
Source: FishEnrichr library Phenotype GeneRIF Predicted zscore
Set type: genes predicted for the term from their co-expression with genes already linked to it

Genes (94):
- alcamb (activated leukocyte cell adhesion molecule b)
- cdx4 (caudal type homeobox 4)
- cdx1a (caudal type homeobox 1a)
- her8a (hairy-related 8a)
- nog1 (noggin 1)
- kif11 (kinesin family member 11)
- pes1 (pescadillo ribosomal biogenesis factor 1)
- dag1 (dystroglycan 1)
- sulf1 (sulfatase 1)
- jmjd6 (jumonji domain containing 6, arginine demethylase and lysine hydroxylase)
- dtl (denticleless E3 ubiquitin protein ligase adapter)
- ncapd2 (non-SMC condensin I complex, subunit D2)
- hoxd4a (homeobox D4a)
- tnpo2a (transportin 2a)
- rbpja (recombination signal binding protein for immunoglobulin kappa J region a)
- mxtx2 (mix-type homeobox gene 2)
- bms1 (BMS1 ribosome biogenesis factor)
- fgf8a (fibroblast growth factor 8a)
- rarab (retinoic acid receptor, alpha b)
- frem1b (Fras1 related extracellular matrix 1b)
- sass6 (SAS-6 centriolar assembly protein)
- ahctf1 (AT-hook containing transcription factor 1)
- cxcl12b (C-X-C motif chemokine ligand 12b)
- wnt5b (wingless-type MMTV integration site family, member 5b)
- myf5 (myogenic factor 5)
- gli2a (GLI family zinc finger 2a)
- sox21a (SRY-box transcription factor 21a)
- neurog1 (neurogenin 1)
- ca15b (carbonic anhydrase 15b)
- ripply1 (ripply transcriptional repressor 1)
- her1 (hairy-related 1)
- mespba (mesoderm posterior ba)
- kif7 (kinesin family member 7)
- tlr1 (toll-like receptor 1)
- buc (bucky ball)
- gar1 (GAR1 ribonucleoprotein)
- rax (retina and anterior neural fold homeobox)
- nus1 (NUS1 dehydrodolichyl diphosphate synthase subunit)
- caprin2 (caprin family member 2)
- lamb1a (laminin subunit beta 1a)
- hoxc9a (homeobox C9a)
- mkks (MKKS centrosomal shuttling protein)
- pard6gb (par-6 family cell polarity regulator gamma b)
- her11 (hairy-related 11)
- znfl1 (zinc finger-like gene 1)
- vangl2 (VANGL planar cell polarity protein 2)
- pax3a (paired box 3a)
- pwp2h (PWP2 small subunit processome component)
- lama1 (laminin subunit alpha 1)
- gli2b (GLI family zinc finger 2b)
- prickle1a (prickle homolog 1a)
- lmo2 (LIM domain only 2 (rhombotin-like 1))
- jam3b (junctional adhesion molecule 3b)
- cyp2aa9 (cytochrome P450, family 2, subfamily AA, polypeptide 9)
- sox19b (SRY-box transcription factor 19b)
- etsrp (ETS1-related protein)
- top2a (DNA topoisomerase II alpha)
- msgn1 (mesogenin 1)
- nkx2.7 (NK2 transcription factor related 7)
- hmmr (hyaluronan mediated motility receptor)
- cers2b (ceramide synthase 2b)
- plk1 (polo-like kinase 1 (Drosophila))
- fignl1 (fidgetin like 1)
- wnt3a (wingless-type MMTV integration site family, member 3A)
- brca2 (BRCA2 DNA repair associated)
- selenoh (selenoprotein H)
- dld (deltaD)
- racgap1 (Rac GTPase activating protein 1)
- tbx16l (T-box transcription factor 16, like)
- znf574 (zinc finger protein 574)
- mid1ip1l (MID1 interacting protein 1, like)
- hes3 (hes family bHLH transcription factor 3)
- igf2bp1 (insulin like growth factor 2 mRNA binding protein 1)
- heatr1 (HEAT repeat containing 1)
- pak4 (p21 protein (Cdc42/Rac)-activated kinase 4)
- aspm (assembly factor for spindle microtubules)
- hoxb1a (homeobox B1a)
- smo (smoothened, frizzled class receptor)
- zbtb16a (zinc finger and BTB domain containing 16a)
- greb1 (growth regulating estrogen receptor binding 1)
- pax3b (paired box 3b)
- ncaph (non-SMC condensin I complex, subunit H)
- wnt8a (wingless-type MMTV integration site family, member 8a)
- snai1b (snail family zinc finger 1b)
- cdkn1ca (cyclin dependent kinase inhibitor 1Ca)
- gli1 (GLI family zinc finger 1)
- olig4 (oligodendrocyte transcription factor 4)
- serpinh1b (serpin peptidase inhibitor, clade H (heat shock protein 47), member 1b)
- irx7 (iroquois homeobox 7)
- cemip2 (cell migration inducing hyaluronidase 2)
- hells (helicase, lymphoid specific)
- efemp2a (EGF-like fibulin extracellular matrix protein 2a)
- nrp2b (neuropilin 2b)
- fgfr1a (fibroblast growth factor receptor 1a)
